# PD226658

Organism: Homo sapiens
Source: Probes & Drugs

Targets (8):
- ALDH1A1 (aldehyde dehydrogenase 1 family member A1): biochemical pActivity 4.65
- NFKB1 (nuclear factor kappa B subunit 1): biochemical pActivity 5.05
- NFKB2 (nuclear factor kappa B subunit 2): biochemical pActivity 5.05
- NPC1 (NPC intracellular cholesterol transporter 1): biochemical pActivity 5.8
- RAB9A (RAB9A, member RAS oncogene family): biochemical pActivity 6.05
- RELA (RELA proto-oncogene, NF-kB subunit): biochemical pActivity 5.05
- SMN1 (survival of motor neuron 1, telomeric): biochemical pActivity 5.25
- TSHR (thyroid stimulating hormone receptor): biochemical pActivity 4.5
